DLX3 (distal-less homeobox 3)
Homo sapiens, ChEA3 tissue library, upper GI

Content: genes co-expressed with the factor in samples of this tissue

Co-expressed genes (300):
RP4-641G12.4 DEFB126 HOXC13 GEMIN8P4 EEF1A1P24 ALPP MTX1LP SLC25A5P5 SSTR5 EN1 RP5-961K14.1 C1QL4 KRT9 HMGA1P8 OR7C2 HOXD12 EGFR ABHD17AP4 TIGD3 TLX1 HMX1 NEK2P4 PAX7 SCD WNT3A
SLC9A3P2 AC018641.7 HOXD11 PKM RP11-5P18.10 KRT74 XRCC6P2 VAX2 HNRNPA1P59 ALX4 PSPHP1 MYBL2 COL17A1 SRP9P1 PPIAP9 FOXM1 KCNH4 RANP1 RP11-262H14.5 ULBP3 PADI3 ALG1L6P INHA GTF2IP5 FASN
RP11-989E6.13 CDC25B LHX3 CRYBB2 SUMF2 POLD2P1 RP11-458F8.1 HOXC10 TPX2 NCAPD2 GJA3 CSE1L NPBWR1 DUSP5P1 RANGAP1 TSSK6 NAP1L4P2 FAM53A RP11-603B24.2 CAPN1 G6PD AJUBA SLC7A8 ESPNL NUP210
LMNB1 RP11-434D2.11 KLK14 HSPE1P3 CCDC187 KCNJ5-AS1 CHCHD2 YBX1 PDIA3 YWHAZP2 HDGF TEX19 PLK1 LAMA5 AHCY EIF5A GOLGA8K HOXD9 NUP188 YBX1P2 FAM201B WNT7B RP11-500M8.7 RP11-571M6.15 IQCJ-SCHIP1
XRCC6 HNRNPA1P8 KLK6 ACTL8 NUTM2F RP11-146E13.5 AL021546.6 ZNF488 KPNA2 ANLN EIF4H RPSAP76 HOXD13 PFN1 OAS3 MSN HOXC9 EMX1 ANXA8 GRIN2D POTEF GAPDHP65 CCT6A GOT2 VOPP1
BTBD16 MYOF SAPCD2 VN1R20P MTND5P29 MCM7 RP11-565P22.6 MTCYBP19 MTSS2 FSCN1 CDH3 RP11-540B6.2 CCT5 RPN2 ALPG ANXA2P1 PRPS1P2 CHCHD2P8 H2BW1 RP11-473O4.1 HTR6 GAPDHP38 AQR RP11-216L13.21 AC078899.1
HNRNPA1P26 KRT8P5 RPL9P29 ST13P13 BNIP3P11 ITGB4 AC090945.1 RP11-622C24.1 ACTG1P24 YWHAG ATP1A1 USB1 DARS2 RP4-738P11.4 EEF1A1P16 HNRNPA3P12 MMP13 FIBCD1 CYP7A1 KLK9 ISG15 ATOH7 RP11-34P13.16 GAPDHP58 RP11-61N20.3
PRR25 RIT2 TAS2R38 ITGA6 TPI1P2 ST13P4 VAV2 CS SOX15 TUBB4B ANKRD63 CTD-3074O7.11 GNB2 PSPH SLC3A2 WNT10A RP11-761N21.2 SF3B3 CEP55 RP11-274B21.4 HNRNPA1P28 AC096582.9 ELOA3BP SLC39A1 TSSK5P
GAPDH RP11-550F7.1 UNC13D CCT3 CTD-2033A16.2 IMPDH1P6 EIF3C FERMT1 SLC25A5 CTC-308K20.3 OXCT2 ZNF572 LMNA ARF3 VSX2 PCNPP1 KRT18P28 UBQLN4P1 TAF6 SSU72L5 RCC2 HSFX2 HNRNPA3P10 KRT8P14 PKDREJ
ARTN KRT5 IRAK1 PPIAL4C IRX2-DT POLR2A MKI67 POM121 LY6E USP32P3 TP53TG5 BNC1 PXN RP11-108O10.8 HSFX1 RP11-293I14.2 TKT NECAB2 RP11-100G15.7 PAK6 POTEKP MCM4 RFWD3 CCT5P2 EEF1A2
PGAM1 ALDOA RPS2P5 DAMA-236L13.20 UCN2 RP3-323B6.1 ELF4 GPC1 SETP14 ADAR RPL21P126 GAPDHP69 CHCHD2P2 MMP14 LPCAT1 FBXW11P1 LGALS3BP AC002985.3 SSU72L2 TPM3 PRNP RANP6 ATP5F1B TVP23C-CDRT4 RP11-598P20.3
CYP2F2P PCNA LAPTM4B LDHA UGT1A3 COL6A4P1 SNRPFP1 IGFL1P1 GABRD DHTKD1 SNRPB ZNF890P ACTBP1 RP11-244F12.1 PPT1 NOLC1 KDM1A SH2D2A HSPE1-MOB4 CFL1P5 AC005336.4 SUPT16H PYGL TOP1MT ESPL1
